GO term: cerebellar granule cell precursor proliferation
Species: Mus musculus
Database: Gene Ontology annotations
Description: The multiplication or reproduction of neuroblasts that will give rise to granule cells. A granule cell is a glutamatergic interneuron found in the cerebellar cortex.
Identifier: GO:0021930
Parent terms: is a cell proliferation in external granule layer
Aspect: biological process
Evidence codes: IDA direct assay; IGI genetic interaction; IMP mutant phenotype

Genes annotated directly (7):
- Atf5 (activating transcription factor 5): involved in, IMP PMID:22095825
- Gbx2 (gastrulation brain homeobox 2): acts upstream of or within, IMP (occurs in cerebellum primordium) PMID:16651541; IMP PMID:16651541
- Psmg1 (proteasome (prosome, macropain) assembly chaperone 1): acts upstream of or within, IMP (occurs in cerebellum) PMID:20498273
- Rere (arginine glutamic acid dipeptide (RE) repeats): acts upstream of or within, IMP PMID:24466353
- Rora (RAR-related orphan receptor alpha): involved in, IMP PMID:14687547
- Shh (sonic hedgehog signaling molecule): involved in, IGI with Rora PMID:14687547; IDA PMID:22095825
- Zfp423 (zinc finger protein 423): acts upstream of or within, IMP PMID:27727273
